microRNA set: urate transmembrane transporter activity (GO:0015143)
Species: Homo sapiens
Database: miEAA, GO Annotations indirect mature

microRNAs (83):
hsa-let-7a-3p hsa-let-7b-3p hsa-let-7f-1-3p hsa-miR-1-3p hsa-miR-105-5p hsa-miR-10a-5p hsa-miR-1224-3p hsa-miR-125b-5p hsa-miR-1260a hsa-miR-1260b hsa-miR-1264 hsa-miR-1277-5p hsa-miR-1288-3p hsa-miR-142-3p hsa-miR-155-5p hsa-miR-16-2-3p hsa-miR-16-5p hsa-miR-181a-2-3p hsa-miR-181a-5p hsa-miR-188-3p hsa-miR-1913 hsa-miR-192-5p hsa-miR-195-3p hsa-miR-212-3p hsa-miR-222-3p
hsa-miR-23b-3p hsa-miR-26b-5p hsa-miR-300 hsa-miR-3156-3p hsa-miR-3167 hsa-miR-3189-5p hsa-miR-3199 hsa-miR-320a-3p hsa-miR-324-3p hsa-miR-324-5p hsa-miR-328-3p hsa-miR-335-5p hsa-miR-33a-3p hsa-miR-340-5p hsa-miR-365a-5p hsa-miR-365b-5p hsa-miR-369-3p hsa-miR-374a-5p hsa-miR-374b-5p hsa-miR-381-3p hsa-miR-3924 hsa-miR-4307 hsa-miR-4446-5p hsa-miR-4496 hsa-miR-4539
hsa-miR-4635 hsa-miR-4643 hsa-miR-466 hsa-miR-4666a-3p hsa-miR-4724-5p hsa-miR-4758-3p hsa-miR-4778-3p hsa-miR-4789-3p hsa-miR-487a-3p hsa-miR-497-3p hsa-miR-5002-3p hsa-miR-519c-3p hsa-miR-520h hsa-miR-5691 hsa-miR-5692b hsa-miR-5692c hsa-miR-5694 hsa-miR-5699-5p hsa-miR-615-5p hsa-miR-6740-3p hsa-miR-6793-3p hsa-miR-6805-3p hsa-miR-6890-5p hsa-miR-7-1-3p hsa-miR-7-2-3p
hsa-miR-7158-3p hsa-miR-7704 hsa-miR-7853-5p hsa-miR-8052 hsa-miR-8064 hsa-miR-876-5p hsa-miR-889-3p hsa-miR-98-3p
